Organism: Homo sapiens
Source: GTRD 20.06 (part 7 of 9)
Method: at least one ChIP-seq meta-cluster of the factor in the promoter, -1000 to +100 bp from the transcription start site

Bound genes, continued:
MIR129-2, MIR1294, MIR1297, MIR1302-3, MIR1302-8, MIR130AHG, MIR1322, MIR133A1HG, MIR1343, MIR135B, MIR136, MIR137HG, MIR138-2, MIR140, MIR141, MIR142HG, MIR145, MIR146B, MIR1470, MIR148B, MIR150, MIR152, MIR153-1, MIR1538, MIR155HG,
MIR1587, MIR17HG, MIR181A2HG, MIR183, MIR187, MIR191, MIR1915, MIR1915HG, MIR193A, MIR193BHG, MIR194-2HG, MIR196A1, MIR1976, MIR199A1, MIR199A2, MIR199B, MIR200C, MIR200CHG, MIR202HG, MIR208B, MIR210, MIR210HG, MIR211, MIR2113HG, MIR219A2HG,
MIR219B, MIR223HG, MIR2276, MIR22HG, MIR2355, MIR2392, MIR23A, MIR2467, MIR27A, MIR300, MIR301B, MIR3074, MIR30A, MIR30C1, MIR30E, MIR3124, MIR3131, MIR3135B, MIR3142HG, MIR3143, MIR3147, MIR3147HG, MIR3151, MIR3154, MIR3155A,
MIR3161, MIR3162, MIR3163, MIR3174, MIR3177, MIR3178, MIR3180-4, MIR3180-5, MIR3181, MIR3183, MIR3185, MIR3187, MIR3188, MIR3189, MIR3190, MIR3195, MIR3197, MIR3198-1, MIR3199-2, MIR3202-1, MIR3202-2, MIR320A, MIR325HG, MIR338, MIR339,
MIR345, MIR34AHG, MIR3613, MIR3619, MIR3621, MIR3622B, MIR3649, MIR3659HG, MIR365BHG, MIR3661, MIR3664, MIR3665, MIR3677, MIR3678, MIR3680-1, MIR3681HG, MIR3684, MIR369, MIR3691, MIR375, MIR376A1, MIR376A2, MIR376B, MIR378A, MIR378D2HG,
MIR3912, MIR3913-1, MIR3913-2, MIR3918, MIR3923, MIR3925, MIR3928, MIR3935, MIR3936, MIR3936HG, MIR3939, MIR3944, MIR3945, MIR3945HG, MIR3976HG, MIR3977, MIR409, MIR410, MIR412, MIR425, MIR4257, MIR4262, MIR4269, MIR4270, MIR4280,
MIR4285, MIR4289, MIR429, MIR4300HG, MIR4309, MIR4310, MIR4311, MIR4312, MIR4317, MIR4326, MIR433, MIR4418, MIR4422HG, MIR4425, MIR4430, MIR4432HG, MIR4434, MIR4435-2HG, MIR4437, MIR4439, MIR4441, MIR4446, MIR4449, MIR4453HG, MIR4458HG,
MIR4466, MIR4470, MIR4471, MIR4475, MIR4479, MIR4482, MIR4487, MIR4489, MIR4492, MIR4493, MIR449C, MIR4500HG, MIR4505, MIR4508, MIR4512, MIR4513, MIR4515, MIR4519, MIR4521, MIR4522, MIR4525, MIR4530, MIR4531, MIR4535, MIR4536-1,
MIR4536-2, MIR4537, MIR4540, MIR455, MIR4632, MIR4634, MIR4637, MIR4638, MIR4641, MIR4645, MIR4646, MIR4664, MIR4665, MIR4669, MIR4672, MIR4673, MIR4674, MIR4677, MIR4690, MIR4695, MIR4697HG, MIR4701, MIR4703, MIR4706, MIR4708,
MIR4710, MIR4713, MIR4715, MIR4727, MIR4729, MIR4730, MIR4733, MIR4734, MIR4736, MIR4739, MIR4740, MIR4746, MIR4748, MIR4749, MIR4754, MIR4757, MIR4767, MIR4774, MIR4777, MIR4778, MIR4783, MIR4787, MIR4790, MIR4795, MIR4802,
MIR483, MIR486-1, MIR487B, MIR493, MIR4999, MIR5002, MIR5003, MIR5008, MIR5009, MIR503, MIR505, MIR5087, MIR5088, MIR5091, MIR5093, MIR5188, MIR5189, MIR5191, MIR5194, MIR5195, MIR5197, MIR541, MIR548A3, MIR548AA1, MIR548AL,
MIR548AQ, MIR548AW, MIR548H2, MIR549A, MIR550B1, MIR551A, MIR5583-1, MIR5587, MIR5588, MIR5589, MIR567, MIR5684, MIR5689HG, MIR5691, MIR5693, MIR5695, MIR5696, MIR5699, MIR5700, MIR5702, MIR5704, MIR5706, MIR5707, MIR5708, MIR574,
MIR581, MIR584, MIR589, MIR593, MIR596, MIR600HG, MIR602, MIR6081, MIR6089, MIR609, MIR6090, MIR6124, MIR615, MIR616, MIR618, MIR623, MIR625, MIR627, MIR629, MIR638, MIR641, MIR645, MIR646, MIR647, MIR648,
MIR6500, MIR6508, MIR6509, MIR654, MIR656, MIR659, MIR661, MIR6720, MIR6722, MIR6731, MIR6735, MIR6737, MIR6749, MIR6759, MIR676, MIR6771, MIR6774, MIR6775, MIR6776, MIR6777, MIR6779, MIR6781, MIR6790, MIR6802, MIR6804,
MIR6813, MIR6815, MIR6821, MIR6853, MIR6855, MIR6856, MIR6864, MIR6865, MIR6876, MIR6892, MIR6894, MIR7-2, MIR7-3, MIR7-3HG, MIR7111, MIR7150, MIR7155, MIR7156, MIR7157, MIR7160, MIR759, MIR760, MIR762, MIR762HG, MIR7845,
MIR7848, MIR7850, MIR7973-1, MIR7974, MIR8059, MIR8064, MIR8071-1, MIR8073, MIR8077, MIR8078, MIR8079, MIR8083, MIR891A, MIR9-1, MIR9-1HG, MIR9-3HG, MIR933, MIR95, MIR96, MIR99AHG, MIRLET7E, MIRLET7I, MIRLET7IHG, MIS12, MIS18A,
MIS18BP1, MISFA, MISO1, MISP, MISP3, MITD1, MITF, MIX23, MIXL1, MKI67, MKKS, MKLN1, MKLN1-AS, MKNK1, MKNK2, MKRN1, MKRN2, MKRN3, MKS1, MKX, MLANA, MLC1, MLEC, MLF1, MLF1-DT,
MLF2, MLH1, MLH3, MLIP-IT1, MLKL, MLLT1, MLLT10, MLLT3, MLLT6, MLNR, MLPH, MLST8, MLX, MLXIP, MLXIPL, MLYCD, MMAB, MMACHC, MMADHC, MMADHC-DT, MMD, MME, MMEL1, MMP10, MMP11,
MMP14, MMP15, MMP16, MMP17, MMP19, MMP2, MMP20, MMP23B, MMP24OS, MMP25, MMP28, MMP7, MMP8, MMP9, MMRN1, MMRN2, MMS19, MMS22L, MMUT, MN1, MNAT1, MND1, MNDA, MNMIP1, MNS1,
MNT, MNX1, MNX1-AS2, MOAP1, MOB1A, MOB1B, MOB2, MOB3A, MOB3B, MOB3C, MOB4, MOCOS, MOCS1, MOCS2, MOCS2-DT, MOCS3, MOGAT1, MOGAT2, MOGAT3, MOGS, MOK, MON1A, MON1B, MON2, MON2-AS1,
MORC1, MORC2, MORC2-AS1, MORC3, MORC4, MORF4L1, MORF4L2, MORN1, MORN2, MORN3, MORN4, MORN5, MOS, MOSPD2, MOSPD3, MOV10, MOV10L1, MOXD1, MOXD2P, MPC1, MPC2, MPDU1, MPDU1-AS1, MPDZ, MPEG1,
MPG, MPHOSPH10, MPHOSPH6, MPHOSPH8, MPHOSPH9, MPI, MPIG6B, MPLKIP, MPND, MPO, MPP1, MPP2, MPP4, MPP7, MPPE1, MPPED2, MPRIP, MPST, MPV17, MPV17L, MPV17L2, MPZ, MPZL1, MPZL2, MPZL3,
MR1, MRAP, MRAS, MRC2, MRE11, MREG, MRFAP1, MRFAP1L1, MRFAP1L2, MRGBP, MRGPRE, MRGPRF, MRGPRF-AS1, MRGPRG-AS1, MRI1, MRM1, MRM2, MRM3, MRNIP, MRNIP-DT, MRO, MROCKI, MROH1, MROH2A, MROH3P,
MROH5, MROH6, MROH7, MROH8, MRPL1, MRPL10, MRPL11, MRPL12, MRPL13, MRPL14, MRPL15, MRPL16, MRPL17, MRPL18, MRPL19, MRPL2, MRPL20, MRPL20-AS1, MRPL21, MRPL22, MRPL24, MRPL27, MRPL28, MRPL3, MRPL30,
MRPL32, MRPL33, MRPL34, MRPL35, MRPL36, MRPL37, MRPL38, MRPL39, MRPL4, MRPL40, MRPL41, MRPL43, MRPL44, MRPL45, MRPL46, MRPL47, MRPL48, MRPL49, MRPL50, MRPL51, MRPL52, MRPL53, MRPL54, MRPL55, MRPL57,
MRPL58, MRPL9, MRPS10, MRPS11, MRPS12, MRPS14, MRPS15, MRPS16, MRPS17, MRPS17P1, MRPS18A, MRPS18B, MRPS18C, MRPS2, MRPS21, MRPS22, MRPS23, MRPS24, MRPS25, MRPS26, MRPS27, MRPS28, MRPS30, MRPS30-DT, MRPS31,
MRPS31P5, MRPS33, MRPS34, MRPS35, MRPS5, MRPS6, MRPS7, MRPS9, MRPS9-AS1, MRRF, MRS2, MRTFA, MRTO4, MS4A13, MS4A14, MS4A15, MS4A18, MS4A6A, MS4A7, MSANTD1, MSANTD2, MSANTD2-AS1, MSANTD2P1, MSANTD3, MSANTD4,
MSC, MSC-AS1, MSGN1, MSH2, MSH3, MSH4, MSH5, MSH5-SAPCD1, MSH6, MSI1, MSI2, MSI2-AS1, MSL1, MSL2, MSL3, MSLN, MSLNL, MSMO1, MSMP, MSN, MSR1, MSRA, MSRB1, MSRB2, MSRB3,
MST1, MST1L, MST1R, MSTO1, MSX1, MT-ATP6, MT-ATP8, MT-CO1, MT-CO2, MT-CO3, MT-CYB, MT-ND1, MT-ND2, MT-ND3, MT-ND4, MT-ND4L, MT-ND5, MT-ND6, MT-RNR1, MT-RNR2, MT-TA, MT-TC, MT-TD, MT-TE, MT-TF,
MT-TG, MT-TH, MT-TI, MT-TK, MT-TL1, MT-TL2, MT-TM, MT-TN, MT-TP, MT-TQ, MT-TR, MT-TS1, MT-TS2, MT-TT, MT-TV, MT-TW, MT-TY, MT1A, MT1E, MT1F, MT1G, MT1H, MT1IP, MT1JP, MT1M,
MT1X, MT2A, MT3, MTA1, MTA2, MTA3, MTAP, MTARC1, MTARC2, MTATP6P26, MTATP6P27, MTBP, MTCH1, MTCH2, MTCH2P1, MTCL1, MTCL2, MTCL3, MTCO3P12, MTCO3P47, MTCP1, MTCYBP17, MTDH, MTDHP2, MTDHP3,
MTDHP5, MTERF1, MTERF2, MTERF3, MTERF4, MTF1, MTF2, MTFMT, MTFP1, MTFR1, MTFR1L, MTFR2, MTG1, MTG2, MTHFD1, MTHFD1L, MTHFD2, MTHFD2L, MTHFD2P3, MTHFR, MTHFS, MTHFSD, MTIF2, MTIF3, MTLN,
MTM1, MTMR10, MTMR12, MTMR14, MTMR2, MTMR3, MTMR4, MTMR9, MTMR9LP, MTNAP1, MTND1P15, MTND1P19, MTND1P20, MTND2P7, MTND3P16, MTND3P8, MTND4LP16, MTND4LP21, MTND4P10, MTND4P29, MTND5P11, MTND5P33, MTND6P14, MTO1, MTOR,
MTPAP, MTPN, MTR, MTRES1, MTRES1P1, MTREX, MTRF1, MTRF1L, MTRF1LP1, MTRFR, MTRR, MTSS1, MTSS2, MTTP, MTURN, MTUS1, MTUS1-DT, MTUS2, MTX1, MTX2, MTX3, MUC1, MUC12, MUC12-AS1, MUC16,
MUC19, MUC3A, MUC4, MUC5B, MUCL1, MUCL3, MUL1, MUS81, MUTYH, MVB12A, MVB12B, MVD, MVK, MVP, MX1, MX2, MXD1, MXD3, MXD4, MXI1, MXRA7, MXRA8, MYADM, MYADML, MYB,
MYBBP1A, MYBL1, MYBL2, MYBPC1, MYBPH, MYC, MYCBP, MYCBP2, MYCBP2-AS1, MYCBPAP, MYCL, MYCN, MYCNOS, MYCT1, MYD88, MYDGF, MYEOV, MYG1, MYH10, MYH11, MYH14, MYH3, MYH7B, MYH9, MYH9-DT,
MYL11, MYL12-AS1, MYL12A, MYL12B, MYL5, MYL6B, MYL9, MYLIP, MYLK, MYLK3, MYLK4, MYMK, MYNN, MYO10, MYO15A, MYO15B, MYO18A, MYO18B, MYO19, MYO1A, MYO1B, MYO1B-AS1, MYO1C, MYO1D, MYO1E,
MYO1F, MYO1G, MYO1H, MYO3A, MYO3B-AS1, MYO5A, MYO5B, MYO7A, MYO7B, MYO9A, MYO9B, MYOCD, MYOCOS, MYOF, MYOG, MYOM1, MYOM2, MYOM3, MYORG, MYOZ3, MYPOP, MYRF, MYRIP, MYSM1, MYT1L,
MYZAP, MZB1, MZF1, MZT1, MZT2A, MZT2B, N4BP1, N4BP2, N4BP2L1, N4BP2L2, N4BP3, NAA10, NAA15, NAA16, NAA20, NAA25, NAA30, NAA35, NAA38, NAA40, NAA50, NAA50P2, NAA60, NAA80, NAAA,
NAALAD2, NAALADL1, NAALADL2, NAB1, NAB2, NABP1, NABP2, NACA, NACA2, NACAD, NACC1, NACC2, NADK, NADK2, NADSYN1, NAE1, NAF1, NAGA, NAGK, NAGLU, NAGPA, NAGPA-AS1, NAGS, NAIF1, NALCN,
NALF1, NALT1, NAMPT, NAMPT-AS1, NAMPTP1, NANOG, NANOS1, NANOS3, NANP, NANS, NAP1L1, NAP1L3, NAP1L4, NAP1L5, NAP1L5P1, NAPA, NAPB, NAPEPLD, NAPG, NAPRT, NARF, NARF-AS2, NARS1, NARS2, NASP,
NAT1, NAT10, NAT14, NAT2, NAT8, NAT9, NATD1, NAV1, NAV2, NAV2-AS4, NAV3, NAXD, NAXD-AS1, NAXE, NAXEP1, NBAS, NBEA, NBEAL1, NBEAL2, NBEAP2, NBEAP4, NBN, NBPF1, NBPF11, NBPF12,
NBPF17P, NBPF19, NBPF25P, NBPF3, NBR1, NBR2, NCALD, NCAM1, NCAM1-AS2, NCAM2, NCAN, NCAPD2, NCAPD3, NCAPG, NCAPG2, NCAPH, NCAPH2, NCBP1, NCBP2, NCBP2-AS1, NCBP2AS2, NCBP2L, NCBP3, NCDN, NCEH1,
NCF2, NCF4, NCF4-AS1, NCK1, NCK1-DT, NCK2, NCKAP1, NCKAP1L, NCKAP5-AS2, NCKAP5L, NCKIPSD, NCLN, NCMAP, NCOA1, NCOA2, NCOA3, NCOA4, NCOA5, NCOA7, NCOR1, NCOR2, NCR1, NCR3LG1, NCS1, NCSTN,
NDC1, NDC80, NDE1, NDEL1, NDFIP1, NDFIP2, NDFIP2-AS1, NDNF, NDOR1, NDRG1, NDRG2, NDRG3, NDRG4, NDST1, NDST2, NDST3, NDUFA10, NDUFA11, NDUFA12, NDUFA13, NDUFA2, NDUFA3, NDUFA5, NDUFA6, NDUFA6-DT,
NDUFA7, NDUFA8, NDUFA9, NDUFAB1, NDUFAB1P1, NDUFAF1, NDUFAF2, NDUFAF3, NDUFAF4, NDUFAF5, NDUFAF6, NDUFAF7, NDUFAF8, NDUFB1, NDUFB10, NDUFB11, NDUFB2, NDUFB3, NDUFB4, NDUFB4P9, NDUFB5, NDUFB6, NDUFB7, NDUFB8, NDUFB9,
NDUFC1, NDUFC2, NDUFC2-KCTD14, NDUFS1, NDUFS2, NDUFS3, NDUFS4, NDUFS5, NDUFS6, NDUFS7, NDUFS8, NDUFV1, NDUFV1-DT, NDUFV2, NDUFV2-AS1, NDUFV3, NEAT1, NECAB1, NECAB2, NECAB3, NECAP1, NECAP2, NECTIN1, NECTIN1-AS1, NECTIN2,
NECTIN3, NECTIN4, NEDD1, NEDD4, NEDD4L, NEDD8, NEDD8-MDP1, NEDD9, NEFHP1, NEFM, NEGR1, NEIL1, NEIL2, NEIL3, NEK1, NEK10, NEK11, NEK2, NEK2-DT, NEK3, NEK4, NEK4P2, NEK5, NEK6, NEK7,
NEK8, NEK9, NELFA, NELFB, NELFCD, NELFE, NELL1, NELL2, NEMF, NEMP1, NEMP2, NEMP2-DT, NENF, NEO1, NEPRO-AS1, NES, NET1, NETO2, NEU1, NEU2, NEU3, NEU4, NEUID, NEURL1, NEURL1-AS1,
NEURL1B, NEURL2, NEURL3, NEURL4, NEUROD4, NEUROG2, NEXN, NEXN-AS1, NF1, NF2, NFAM1, NFASC, NFAT5, NFATC1, NFATC2, NFATC2IP, NFATC2IP-AS1, NFATC3, NFATC4, NFE2, NFE2L1, NFE2L1-DT, NFE2L2, NFE2L3, NFE4,
NFIA, NFIA-AS1, NFIA-AS2, NFIB, NFIB-AS1, NFIC, NFIL3, NFILZ, NFIX, NFKB1, NFKB2, NFKBIA, NFKBIB, NFKBID, NFKBIL1, NFKBIZ, NFRKB, NFS1, NFU1, NFX1, NFXL1, NFYA, NFYB, NFYC, NGDN,
NGEF, NGF, NGF-AS1, NGFR, NGLY1, NGRN, NGRNP4, NHEJ1, NHERF1, NHERF2, NHLRC1, NHLRC2, NHLRC3, NHLRC4, NHP2, NHS, NHSL1, NHSL3, NIBAN1, NIBAN2, NIBAN3, NICN1, NICOL1, NID1, NID2,
NIF3L1, NIFK, NIFK-AS1, NIFKP2, NIM1K, NIN, NINJ1, NINJ2, NINJ2-AS1, NINL, NIP7, NIPA2, NIPAL1, NIPAL2, NIPAL3, NIPAL4, NIPBL, NIPSNAP1, NIPSNAP2, NIPSNAP3A, NIPSNAP3B, NISCH, NIT1, NIT2, NKAIN1,
NKAIN3, NKAIN4, NKAP, NKAPD1, NKAPL, NKAPP1, NKD1, NKD2, NKG7, NKILA, NKIRAS1, NKIRAS2, NKPD1, NKRF, NKTR, NKX1-2, NKX2-1, NKX3-1, NKX6-1, NKX6-3, NLE1, NLGN1, NLGN2, NLGN4X, NLK,
NLN, NLRC3, NLRC4, NLRC5, NLRP1, NLRP12, NLRP14, NLRP2, NLRP3, NLRP7, NLRP9, NLRX1, NMB, NMBR, NMD3, NME1, NME1-NME2, NME2, NME4, NME5, NME6, NME7, NME9, NMI, NMNAT1,
NMNAT2, NMNAT3, NMRAL1, NMRAL2P, NMRK1, NMRK2, NMT1, NMT2, NMU, NMUR1, NNMT, NNT, NOA1, NOAZFP, NOB1, NOC2L, NOC3L, NOC4L, NOCT, NOD1, NOD2, NODAL, NOL10, NOL11, NOL12,
NOL3, NOL4, NOL4L, NOL4L-AS1, NOL6, NOL7, NOL8, NOL9, NOLC1, NOM1, NONO, NOP10, NOP14, NOP16, NOP2, NOP35P1, NOP53, NOP56, NOP58, NOP9, NOPCHAP1, NORAD, NOS1, NOS1AP, NOS2,
NOS3, NOSIP, NOSTRIN, NOTCH1, NOTCH2P1, NOTCH4, NOTO, NOTUM, NOX4, NOX4P1, NOX5, NOXA1, NOXO1, NPAP1, NPAP1P4, NPAS1, NPAS2, NPAS3, NPAT, NPB, NPC1, NPC1L1, NPC2, NPDC1, NPEPPSP1,
NPHP1, NPHP3, NPHP3-ACAD11, NPHP3-AS1, NPHP4, NPHS1, NPHS2, NPIPB2, NPL, NPLOC4, NPM1, NPM2, NPPA-AS1, NPPB, NPR1, NPR2, NPR3, NPRL2, NPRL3, NPSR1-AS1, NPTN, NPTX1, NPTX2, NPTXR, NPW,
NPY, NPY1R, NPY2R, NPY6R, NQO1, NQO1-AS1, NQO1-DT, NQO2, NQO2-AS1, NR0B2, NR1D1, NR1D2, NR1H2, NR1H3, NR1H4, NR1I2, NR1I3, NR2C1, NR2C2, NR2C2AP, NR2E1, NR2E3, NR2F1, NR2F1-AS1, NR2F2,
NR2F2-AS1, NR2F6, NR3C1, NR3C2, NR4A1, NR4A2, NR4A3, NR5A1, NR5A2, NR6A1, NRARP, NRAS, NRAV, NRBF2, NRBP1, NRBP2, NRDC, NRDE2, NREP, NREPP2, NRF1, NRG1, NRG2, NRG4, NRGN,
NRIP1, NRIP3, NRIP3-DT, NRL, NRM, NRN1, NRN1L, NRP1, NRP2, NRROS, NRSN2, NRSN2-AS1, NRXN1, NRXN2, NRXN2-AS1, NRXN3, NSA2, NSD1, NSD2, NSD3, NSDHL, NSFL1C, NSG2, NSL1, NSMAF,
NSMCE1, NSMCE1-DT, NSMCE2, NSMCE3, NSMCE4A, NSMF, NSRP1, NSUN2, NSUN3, NSUN4, NSUN5, NSUN6, NT5C, NT5C2, NT5C3A, NT5C3AP1, NT5C3B, NT5DC1, NT5DC2, NT5DC3, NT5DC4, NT5E, NT5M, NTAN1, NTAQ1,
NTF3, NTHL1, NTM, NTMT1, NTMT2, NTN1, NTN3, NTN4, NTN5, NTNG1, NTNG2, NTPCR, NTRAS, NTRK1, NTRK2, NTRK3, NTSR2, NUAK1, NUAK2, NUB1, NUBP1, NUBP2, NUBPL, NUCB1, NUCB1-AS1,
NUCB2, NUCKS1, NUCLEOLIN, NUDC, NUDCD1, NUDCD2, NUDCD3, NUDT1, NUDT13, NUDT14, NUDT15, NUDT16, NUDT16-DT, NUDT16L1, NUDT16L2P, NUDT17, NUDT18, NUDT19, NUDT19P6, NUDT2, NUDT21, NUDT22, NUDT3, NUDT4, NUDT5,
NUDT6, NUDT7, NUDT8, NUDT9, NUF2, NUFIP1, NUFIP2, NUGGC, NUMA1, NUMA1-AS1, NUMBL, NUP107, NUP133, NUP153, NUP155, NUP160, NUP188, NUP205, NUP210, NUP210L, NUP214, NUP35, NUP37, NUP42, NUP43,
NUP50, NUP50-DT, NUP54, NUP58, NUP62, NUP62CL, NUP85, NUP88, NUP93, NUP93-DT, NUP98, NUPR1, NUPR2, NUS1, NUSAP1, NUTF2, NUTM1, NUTM2B-AS1, NVL, NXF1, NXF3, NXN, NXNL2, NXPE3, NXPH1,
NXPH2, NXPH3, NXPH4, NXT1, NXT2, NYAP1, OAF, OARD1, OAS1, OAS2, OAS3, OASL, OASL2P, OAT, OAZ1, OAZ2, OAZ3, OBI1, OBI1-AS1, OBSCN, OBSCN-AS1, OBSL1, OCA2, OCEL1, OCIAD1,
OCIAD2, OCLN, OCRL, OCSTAMP, ODAD1, ODAD3, ODAD4, ODAM, ODC1, ODF2, ODF2L, ODR4, OFD1, OFD1P17, OGA, OGDH, OGDHL, OGFOD1, OGFOD2, OGFOD3, OGFR, OGFR-AS1, OGFRL1, OGG1, OGN,
OGT, OIP5, OIP5-AS1, OLA1, OLA1P2, OLFM1, OLFM2, OLFM3, OLFML1, OLFML2A, OLFML2B, OLFML3, OLIG1, OLMALINC, OLR1, OMA1, ONECUT2, ONECUT3, OOEP, OPA1, OPA3, OPCML, OPLAH, OPN1LW, OPN3,
OPRD1, OPRK1, OPRL1, OPRM1, OPTN, OR10H1, OR10J2P, OR10J6P, OR2F1, OR2H1, OR2W1-AS1, OR51F2, OR51S1, OR52L2P, OR52U1P, OR5AK1P, OR5BH1P, OR5I1, OR5P1P, OR6C69P, OR7A5, OR7E100P, OR7E14P, OR7E24, OR7E47P,
OR7E85BP, OR7M1P, OR8A1, ORAI1, ORAI2, ORAI3, ORC1, ORC2, ORC3, ORC4, ORC5, ORC6, ORM1, ORM2, ORMDL1, ORMDL2, ORMDL3, OS9, OSBP, OSBP2, OSBPL10, OSBPL11, OSBPL1A, OSBPL3, OSBPL5,
OSBPL6, OSBPL7, OSBPL8, OSBPL9, OSBPL9P5, OSCAR, OSCP1, OSER1, OSER1-DT, OSGEP, OSGEPL1, OSGEPL1-AS1, OSGIN1, OSGIN2, OSM, OSMR, OSR1, OSR2, OST4, OSTC, OSTF1, OSTM1, OTC, OTOAP1, OTOF,
OTOP2, OTOP3, OTP, OTUB1, OTUB2, OTUD1, OTUD3, OTUD4, OTUD5, OTUD6B, OTUD6B-AS1, OTUD7B, OTULIN, OTULIN-DT, OTULINL, OTX1, OVCA2, OVCH1, OVGP1, OVOL1, OVOL1-AS1, OVOL2, OXA1L, OXA1L-DT, OXCT1,
OXER1, OXGR1, OXLD1, OXNAD1, OXR1, OXSM, OXSR1, OXT, OXTR, P2RX1, P2RX2, P2RX4, P2RX5, P2RX5-TAX1BP3, P2RX6, P2RX7, P2RY1, P2RY11, P2RY12, P2RY13, P2RY14, P2RY2, P2RY6, P2RY8, P3H1,
P3H2, P3H2-AS1, P3H3, P3H4, P4HA1, P4HA2, P4HA3, P4HA3-AS1, P4HB, P4HTM, PA2G4, PAAF1, PABIR1, PABIR2, PABPC1, PABPC1L, PABPC4, PABPC4L, PABPC5-AS1, PABPN1, PACC1, PACRG, PACRGL, PACS1, PACS2,
PACSIN1, PACSIN2, PACSIN3, PADI1, PADI2, PADI4, PADI6, PAEP, PAF1, PAFAH1B1, PAFAH1B2, PAFAH1B3, PAFAH2, PAG1, PAGR1, PAH, PAICS, PAIP1, PAIP2, PAIP2B, PAK1, PAK1IP1, PAK2, PAK3, PAK4,
PAK5, PALB2, PALD1, PALLD, PALM, PALM2, PALM2AKAP2, PALM3, PALMD, PALS1, PALS2, PAM, PAM16, PAMR1, PAN2, PAN3, PANDAR, PANK1, PANK1-AS1, PANK2, PANK3, PANK4, PANO1, PANX1, PAOX,
PAPLN, PAPOLA, PAPOLB, PAPOLG, PAPPA2, PAPSS1, PAPSS2, PAQR3, PAQR4, PAQR5-DT, PAQR6, PAQR7, PAQR8, PAQR9, PAQR9-AS1, PARAIL, PARD3, PARD3B, PARD6A, PARD6B, PARD6G-AS1, PARG, PARGP1, PARK7, PARL,
PARLP1, PARLP2, PARM1, PARN, PARP1, PARP10, PARP11, PARP12, PARP14, PARP16, PARP1P1, PARP2, PARP3, PARP4, PARP6, PARP8, PARP9, PARPBP, PARS2, PART1, PARVA, PARVB, PARVG, PASD1, PASK,
PATJ, PATL1, PATL1-DT, PATL2, PATZ1, PAWR, PAWRP1, PAX1, PAX2, PAX4, PAX5, PAX6, PAX7, PAX8, PAX8-AS1, PAX9, PAXBP1, PAXBP1-AS1, PAXIP1, PAXIP1-DT, PBDC1, PBK, PBLD, PBRM1, PBX1,
PBX1-AS1, PBX2, PBX3, PBX4, PBXIP1, PC, PCAT19, PCAT7, PCBD1, PCBD2, PCBP1, PCBP1-AS1, PCBP2, PCBP3, PCBP4, PCCA, PCCB, PCDH1, PCDH10, PCDH10-DT, PCDH12, PCDH17, PCDH18, PCDH19, PCDH7,
PCDH9, PCDHA11, PCDHB10, PCDHB3, PCDHB9, PCDHGA11, PCDHGA3, PCDHGA8, PCDHGB1, PCDHGB2, PCDHGB6, PCDHGB7, PCDHGC3, PCED1A, PCED1B, PCED1B-AS1, PCED1CP, PCF11, PCGF1, PCGF2, PCGF3, PCGF3-AS1, PCGF3-AS2, PCGF5, PCGF6,
PCID2, PCIF1, PCK1, PCK2, PCLAF, PCM1, PCMT1, PCMTD1, PCMTD2, PCNA, PCNAP4, PCNP, PCNT, PCNX1, PCNX2, PCNX3, PCNX4, PCNX4-DT, PCOLCE, PCOLCE-AS1, PCOLCE2, PCP2, PCP4, PCSK1, PCSK1N,
PCSK4, PCSK5, PCSK6, PCSK7, PCSK9, PCTP, PCYOX1, PCYOX1L, PCYT1A, PCYT2, PDAP1, PDCD1, PDCD10, PDCD11, PDCD1LG2, PDCD2, PDCD2L, PDCD2P1, PDCD4, PDCD5, PDCD6, PDCD6IP, PDCD6IPP2, PDCD7, PDCL,
PDCL2, PDCL3, PDE11A, PDE1B, PDE1C, PDE2A, PDE2A-AS1, PDE3A, PDE3B, PDE4A, PDE4B, PDE4C, PDE4D, PDE4D-AS1, PDE4DIPP6, PDE5A, PDE6B, PDE6D, PDE7A, PDE7B, PDE7B-AS1, PDE8A, PDE9A, PDF, PDGFA,
PDGFB, PDGFC, PDGFD, PDGFRB, PDHA1, PDHA1P1, PDHA2, PDHB, PDHX, PDIA2, PDIA3, PDIA4, PDIA5, PDIA6, PDIK1L, PDK1, PDK2, PDK3, PDK4, PDLIM1, PDLIM1P3, PDLIM2, PDLIM4, PDLIM5, PDLIM7,
PDP1, PDP2, PDPK1, PDPN, PDPR, PDPR2P, PDRG1, PDS5A, PDS5B, PDSS1, PDSS2, PDX1, PDXDC1, PDXDC2P, PDXDC2P-NPIPB14P, PDXK, PDXP, PDXP-DT, PDYN, PDYN-AS1, PDZD11, PDZD2, PDZD4, PDZD7, PDZD8,
PDZD9, PDZK1, PDZK1IP1, PDZPH1P, PDZRN3, PDZRN4, PEA15, PEAK1, PEAK3, PEAR1, PEBP1, PEBP4, PEBP4-AS1, PECAM1, PECR, PEDS1, PEDS1-UBE2V1, PEF1, PEG10, PEG3, PELATON, PELI1, PELI2, PELI3, PELO,
PELO-AS1, PELP1, PELP1-DT, PEMT, PENK, PENK-AS1, PEPD, PER1, PER2, PER3, PERP, PES1, PET100, PET117, PEX1, PEX10, PEX11A, PEX11B, PEX11G, PEX12, PEX13, PEX14, PEX16, PEX19, PEX2,
PEX26, PEX3, PEX39, PEX5, PEX5L, PEX6, PEX7, PFAS, PFDN1, PFDN2, PFDN4, PFDN5, PFDN6, PFKFB1, PFKFB2, PFKFB3, PFKFB3-AS1, PFKFB4, PFKL, PFKM, PFKP, PFKP-DT, PFN1, PFN2, PFN4,
PFPLP, PGAM1, PGAM1P5, PGAM5, PGAP1, PGAP2, PGAP3, PGAP4, PGAP6, PGBD1, PGBD2, PGBD4, PGBD5, PGC, PGCKA1, PGD, PGF, PGGHG, PGGT1B, PGK1, PGLS, PGLS-DT, PGLYRP1, PGLYRP2, PGM1,
PGM2, PGM2L1, PGM3, PGM5P2, PGM5P3-AS1, PGP, PGPEP1, PGPEP1L, PGR, PGRMC1, PGRMC2, PGS1, PHACTR1, PHACTR2, PHACTR3, PHACTR4, PHAF1, PHAX, PHB1, PHB2, PHC1, PHC2, PHC3, PHETA1, PHETA2,
PHF1, PHF10, PHF11, PHF12, PHF13, PHF14, PHF19, PHF2, PHF20, PHF20L1, PHF21A, PHF21B, PHF23, PHF3, PHF5A, PHF6, PHF7, PHF8, PHGDH, PHGR1, PHIP, PHKA1, PHKA2, PHKB, PHKG1,
PHKG2, PHLDA1, PHLDA2, PHLDA3, PHLDB1, PHLDB2, PHLDB3, PHLPP1, PHLPP2, PHOSPHO1, PHOSPHO2, PHPT1, PHRF1, PHTF1, PHTF2, PHYH, PHYHD1, PHYHIP, PHYHIPL, PHYKPL, PI16, PI4K2A, PI4K2B, PI4KA, PI4KAP2,
PI4KB, PIAS1, PIAS2, PIAS3, PIAS4, PIBF1, PICALM, PICART1, PICK1, PIDD1, PIERCE1, PIERCE2, PIEZO1, PIEZO2, PIF1, PIGA, PIGB, PIGBOS1, PIGC, PIGF, PIGG, PIGH, PIGK, PIGL, PIGM,
PIGN, PIGO, PIGO-AS1, PIGP, PIGPP4, PIGQ, PIGR, PIGS, PIGT, PIGU, PIGV, PIGW, PIGX, PIGZ, PIH1D1, PIH1D2, PIK3AP1, PIK3C2A, PIK3C2B, PIK3C3, PIK3CA, PIK3CA-DT, PIK3CB, PIK3CD, PIK3CD-AS1,
PIK3CD-AS2, PIK3CG, PIK3IP1, PIK3R1, PIK3R2, PIK3R3, PIK3R4, PIK3R5, PIK3R5-DT, PIKFYVE, PILRA, PIM1, PIM2, PIM3, PIMREG, PIN1, PIN1-DT, PIN4, PINK1, PINX1, PIP4K2A, PIP4K2B, PIP4K2C, PIP4P1, PIP4P2,
PIP5K1A, PIP5K1B, PIP5K1C, PIP5KL1, PIPOX, PIR, PIRAT1, PISD, PITHD1, PITPNA, PITPNA-AS1, PITPNB, PITPNC1, PITPNM1, PITPNM2, PITPNM2-AS1, PITRM1, PITX1, PITX2, PITX3, PIWIL1, PIWIL2, PIWIL4, PIWIL4-AS1, PJA2,
PJVK, PKD1, PKD1L1, PKD1L2, PKD1P6, PKD2, PKD2L2, PKDCC, PKHD1L1, PKIA, PKIB, PKIG, PKLR, PKM, PKMYT1, PKN1, PKN2, PKN2-AS1, PKN3, PKNOX1, PKNOX2-DT, PKP1, PKP2, PKP3, PKP4,
PKP4-AS1, PLA1A, PLA2G12A, PLA2G12B, PLA2G15, PLA2G1B, PLA2G2A, PLA2G2C, PLA2G2E, PLA2G4B, PLA2G4C, PLA2G4D, PLA2G4E-AS1, PLA2G4F, PLA2G5, PLA2G6, PLA2G7, PLAA, PLAAT2, PLAAT3, PLAAT4, PLAAT5, PLAC1, PLAC8, PLAC9,
PLAG1, PLAG1P1, PLAGL1, PLAGL2, PLAT, PLAU, PLAUR, PLB1, PLBD1, PLBD1-AS1, PLBD2, PLCB2, PLCB3, PLCB4, PLCD1, PLCD3, PLCG1, PLCH2, PLCL1, PLCL2, PLCXD1, PLCXD2, PLCXD3, PLCZ1, PLD1,
PLD2, PLD3, PLD4, PLD5, PLD6, PLEC, PLEK, PLEK2, PLEKHA1, PLEKHA2, PLEKHA3, PLEKHA4, PLEKHA5, PLEKHA6, PLEKHA7, PLEKHA8, PLEKHA8P1, PLEKHB1, PLEKHB2, PLEKHD1, PLEKHF1, PLEKHF2, PLEKHG1, PLEKHG2, PLEKHG3,
PLEKHG4, PLEKHG4B, PLEKHG5, PLEKHG6, PLEKHH1, PLEKHH3, PLEKHJ1, PLEKHM1, PLEKHM1P1, PLEKHM2, PLEKHM3, PLEKHN1, PLEKHO1, PLEKHO2, PLG, PLGLB1, PLGLB2, PLGRKT, PLIN1, PLIN2, PLIN3, PLIN4, PLIN5, PLK1, PLK2,
PLK3, PLK4, PLK5, PLLP, PLOD1, PLOD2, PLOD3, PLPBP, PLPP1, PLPP2, PLPP3, PLPP4, PLPP5, PLPP6, PLPPR1, PLPPR2, PLPPR3, PLPPR5, PLRG1, PLS1, PLSCR1, PLSCR3, PLSCR4, PLVAP, PLXDC1,
PLXDC2, PLXNA1, PLXNA2, PLXNA3, PLXNA4, PLXNB1, PLXNB2, PLXNB3, PLXNC1, PLXND1, PM20D1, PM20D2, PMAIP1, PMEL, PMEPA1, PMF1, PMF1-BGLAP, PMFBP1, PML, PMM1, PMP22, PMPCA, PMPCB, PMS1, PMS2,
PMS2CL, PMS2P3, PMS2P4, PMVK, PNISR, PNKD, PNKP, PNLDC1, PNLIPRP1, PNMA1, PNMA2, PNMA5, PNMA8A, PNMA8B, PNMA8C, PNMT, PNN, PNN-AS1, PNO1, PNP, PNPLA1, PNPLA2, PNPLA3, PNPLA4, PNPLA5,
PNPLA6, PNPLA7, PNPLA8, PNPO, PNPT1, PNRC1, PNRC1-DT, PNRC2, POC1A, POC1B-GALNT4, POC5, PODN, PODNL1, PODXL, PODXL2, POFUT1, POFUT2, POFUT3, POFUT4, POGK, POGLUT1, POGLUT2, POGLUT3, POGZ, POLA1,
POLA2, POLB, POLD1, POLD2, POLD3, POLD4, POLDIP2, POLDIP3, POLE, POLE2, POLE3, POLE4, POLE4P1, POLG, POLG-DT, POLG2, POLH, POLI, POLK, POLL, POLM, POLN, POLQ, POLR1A, POLR1B,
POLR1C, POLR1E, POLR1F, POLR1G, POLR1H, POLR1HASP, POLR2B, POLR2C, POLR2D, POLR2E, POLR2F, POLR2G, POLR2H, POLR2I, POLR2J, POLR2J3-UPK3BL2, POLR2J4, POLR2K, POLR2L, POLR2LP1, POLR2M, POLR3A, POLR3B, POLR3C, POLR3D,
POLR3E, POLR3F, POLR3G, POLR3GL, POLR3H, POLR3K, POLRMT, POLRMTP1, POLRMTP2, POM121, POM121C, POM121L12, POM121L13P, POM121L2, POM121L3P, POMC, POMGNT1, POMGNT2, POMK, POMP, POMT1, POMT2, PON1, PON2, PON3,
POP1, POP4, POP5, POP7, POPDC1, POPDC1-AS1, POPDC2, POPDC3, POR, POT1, POTEA, POTEC, POTEG, POTEH, POU2AF1, POU2AF3, POU2F1, POU2F2, POU2F3, POU3F1, POU3F2, POU4F1, POU4F3, POU6F1, POU6F2,
POU6F2-AS1, PP12613, PPA1, PPA2, PPAN, PPAN-P2RY11, PPARA, PPARD, PPARG, PPARGC1A, PPARGC1B, PPAT, PPATP1, PPBPP2, PPCDC, PPCS, PPDPF, PPEF1, PPFIA1, PPFIA2, PPFIA3, PPFIA4, PPFIBP1, PPFIBP2, PPHLN1,
PPIA, PPIAP51, PPIB, PPIC, PPID, PPIE, PPIEL, PPIF, PPIG, PPIH, PPIL2, PPIL3, PPIL4, PPIL6, PPIP5K2, PPL, PPM1A, PPM1B, PPM1D, PPM1E, PPM1F, PPM1G, PPM1H, PPM1J, PPM1K,
PPM1K-DT, PPM1L, PPM1M, PPM1N, PPME1, PPOX, PPP1CA, PPP1CB, PPP1CC, PPP1R10, PPP1R11, PPP1R12A, PPP1R12A-AS1, PPP1R12B, PPP1R12C, PPP1R13B, PPP1R13B-DT, PPP1R13L, PPP1R14A, PPP1R14B, PPP1R14B-AS1, PPP1R15A, PPP1R15B, PPP1R16A, PPP1R16B,
PPP1R17, PPP1R18, PPP1R1B, PPP1R1C, PPP1R2, PPP1R21, PPP1R26, PPP1R26-AS1, PPP1R26P1, PPP1R27, PPP1R2B, PPP1R35, PPP1R35-AS1, PPP1R36, PPP1R37, PPP1R3A, PPP1R3B, PPP1R3C, PPP1R3D, PPP1R3E, PPP1R3F, PPP1R42, PPP1R7, PPP1R8, PPP1R9A,
PPP1R9B, PPP2CA, PPP2CB, PPP2R1A, PPP2R1B, PPP2R2A, PPP2R2B, PPP2R2C, PPP2R2D, PPP2R3A, PPP2R3B, PPP2R3C, PPP2R5A, PPP2R5B, PPP2R5C, PPP2R5CP, PPP2R5D, PPP2R5E, PPP3CA, PPP3CA-DT, PPP3CB, PPP3CB-AS1, PPP3CC, PPP3R1, PPP3R2,
PPP4C, PPP4R1, PPP4R2, PPP4R3A, PPP4R3B, PPP4R3B-DT, PPP5C, PPP5D1P, PPP6C, PPP6R1, PPP6R2, PPP6R3, PPRC1, PPT1, PPT2, PPT2-EGFL8, PPTC7, PPWD1, PPY, PQBP1, PRADC1, PRADX, PRAF2, PRAG1, PRAM1,
PRAME, PRAME-AS, PRANCR, PRAP1, PRC1, PRCC, PRCD, PRCP, PRDM1, PRDM10, PRDM10-DT, PRDM11, PRDM12, PRDM14, PRDM15, PRDM16, PRDM16-DT, PRDM2, PRDM4, PRDM6-AS1, PRDM8, PRDM9, PRDX1, PRDX2, PRDX3,
PRDX4, PRDX5, PRDX6, PREB, PRECSIT, PRELID1, PRELID1P7, PRELID2, PRELID3A, PRELID3B, PRELID3BP5, PREPL, PREX1, PREX2, PRG4, PRH1, PRH1-PRR4, PRH2, PRICKLE1, PRICKLE2, PRICKLE2-AS3, PRICKLE2-DT, PRICKLE3, PRICKLE4, PRIM1,
PRIM2, PRIMA1, PRIMPOL, PRKAA1, PRKAB1, PRKAB1-AS1, PRKAB2, PRKACA, PRKACB, PRKAG1, PRKAG2, PRKAG2-AS2, PRKAG3, PRKAR1A, PRKAR1B, PRKAR1B-AS1, PRKAR1B-AS2, PRKAR2A, PRKAR2A-AS1, PRKAR2B, PRKCA, PRKCB, PRKCD, PRKCE, PRKCH,
PRKCI, PRKCQ, PRKCQ-AS1, PRKCSH, PRKCZ, PRKCZ-AS1, PRKCZ-DT, PRKD1, PRKD2, PRKD3, PRKD3-DT, PRKDC, PRKG1, PRKG1-AS1, PRKG2, PRKG2-AS1, PRKN, PRKRA, PRKRIP1, PRKY, PRLHR, PRLR, PRM2, PRMT1, PRMT2,
PRMT2IP, PRMT3, PRMT5, PRMT5-DT, PRMT7, PRMT9, PRNP, PRNT, PRO1804, PROC, PROCA1, PROCR, PRODH2, PROK1, PROK2, PROKR1, PROM1, PROM2, PRORP, PRORSD1P, PROS1, PROSER1, PROSER2, PROSER3, PROX1,
PROX2, PROZ, PRP4K, PRPF18, PRPF19, PRPF3, PRPF31, PRPF38A, PRPF38B, PRPF39, PRPF39-DT, PRPF4, PRPF40A, PRPF40B, PRPF6, PRPF8, PRPS1, PRPSAP1, PRPSAP2, PRR11, PRR12, PRR13, PRR14, PRR14L, PRR15,
PRR15L, PRR16, PRR18, PRR19, PRR22, PRR23A, PRR23B, PRR25, PRR29, PRR3, PRR36, PRR4, PRR5, PRR5-ARHGAP8, PRR5L, PRR7, PRRC1, PRRC2A, PRRC2B, PRRC2C, PRRG2, PRRG4, PRRT1, PRRT1B, PRRT2,
PRRT3, PRRT3-AS1, PRRT4, PRRX1, PRRX2-AS1, PRSS1, PRSS12, PRSS2, PRSS21, PRSS22, PRSS23, PRSS27, PRSS30P, PRSS36, PRSS42P, PRSS51, PRSS55, PRSS57, PRTFDC1, PRTG, PRTN3, PRUNE1, PRUNE2, PRXL2A, PRXL2B,
PRXL2C, PSAP, PSAT1, PSAT1P3, PSCA, PSD, PSD2-AS1, PSD3, PSD3-AS1, PSD4, PSEN1, PSEN2, PSENEN, PSG9, PSIP1, PSKH1, PSKH2, PSMA1, PSMA2, PSMA2P3, PSMA3, PSMA3-AS1, PSMA4, PSMA5, PSMA6,
PSMA7, PSMA8, PSMB1, PSMB10, PSMB3, PSMB4, PSMB5, PSMB6, PSMB7, PSMB8, PSMB8-AS1, PSMB9, PSMC1, PSMC2, PSMC3, PSMC3IP, PSMC4, PSMC5, PSMC6, PSMD1, PSMD10, PSMD11, PSMD12, PSMD13, PSMD14,
PSMD14-DT, PSMD2, PSMD2P1, PSMD3, PSMD4, PSMD5, PSMD6, PSMD7, PSMD7-DT, PSMD8, PSMD9, PSME1, PSME2, PSME2P3, PSME2P4, PSME3, PSME3IP1, PSME4, PSMF1, PSMG1, PSMG2, PSMG3, PSMG3-AS1, PSMG4, PSORS1C1,
PSPC1, PSPH, PSRC1, PSTK, PSTPIP1, PSTPIP2, PTAFR, PTAR1, PTBP1, PTBP2, PTBP3, PTCD1, PTCD2, PTCD3, PTCH1, PTCH2, PTCHD1, PTCHD4, PTCRA, PTDSS1, PTDSS2, PTEN, PTENP1, PTENP1-AS, PTER,
PTF1A, PTGDR, PTGDR2, PTGDS, PTGER2, PTGER4, PTGES2, PTGES2-DT, PTGES3, PTGES3L, PTGES3L-AARSD1, PTGFR, PTGIR, PTGR1, PTGR2, PTGR3, PTGS1, PTGS2, PTH1R, PTH2R, PTHLH, PTK2, PTK2B, PTK6, PTK7,
PTMA, PTMAP5, PTMS, PTOV1, PTOV1-AS1, PTP4A1, PTP4A2, PTP4A3, PTPA, PTPDC1, PTPMT1, PTPN1, PTPN11, PTPN12, PTPN13, PTPN14, PTPN18, PTPN2, PTPN21, PTPN22, PTPN23, PTPN23-DT, PTPN3, PTPN4, PTPN5,
PTPN6, PTPN7, PTPN9, PTPRA, PTPRB, PTPRC, PTPRD, PTPRD-AS1, PTPRD-DT, PTPRE, PTPRF, PTPRG, PTPRH, PTPRJ, PTPRK, PTPRM, PTPRN, PTPRN2, PTPRO, PTPRR, PTPRS, PTPRT-DT, PTPRU, PTRH1, PTRH2,
PTRHD1, PTS, PTTG1, PTTG1IP, PTX3, PUDP, PUF60, PUM1, PUM2, PUM3, PURA, PURB, PURG, PURPL, PUS1, PUS10, PUS3, PUS7L, PUSL1, PVALB, PVR, PVT1, PWP1, PWWP2A, PWWP2B,
PWWP3A, PXDC1, PXDN, PXDNL, PXK, PXMP2, PXMP4, PXN, PXN-AS1, PXT1, PXYLP1, PYCARD, PYCARD-AS1, PYCR1, PYCR2, PYCR3, PYDC1, PYGB, PYGL, PYGM, PYGO2, PYM1, PYROXD1, PYROXD2, PYURF

Factor: RXRA (retinoid X receptor alpha)
